Organism: Schizosaccharomyces pombe
Source: PomBase single-locus phenotype annotations

Genes whose perturbation gives this phenotype (2):
- ase1 (antiparallel microtubule cross-linking factor Ase1): ase1+ (wild_type, Knockdown, microscopy) PMID:35293864; ase1delta (deletion, microscopy) PMID:35293864
- peg1 (CLASP family microtubule-associated protein): peg1+ (wild_type, Knockdown, microscopy) PMID:35293864

Further genes annotated to more specific terms (2):
- les1 (nuclear bridge Ish domain protein Les1)
- nem1 (Nem1-Spo7 phosphatase complex catalytic subunit Nem1)

Phenotype: increased rate of interpolar microtubule polymerization during mitotic anaphase B
A microtubule cytoskeleton organization phenotype observed during mitotic anaphase B in which interpolar microtubule polymerization, i.e. the addition of tubulin dimers to the plus end of a microtubule occurs at a higher rate, or speed, than normal.
Identifier: FYPO:0007971
Parent terms: is a increased rate of microtuble polymerization during vegetative growth
Child terms with annotated genes: increased rate of interpolar microtubule polymerization inside the mitotic nuclear membrane bridge (3)
